Relations of Homo sapiens ARSL in curated interaction databases, through Pathway Commons

ARSL interacts with ARSD (BioGRID) [PMID 33961781]; CLPTM1L (BioGRID) [PMID 33961781]; COQ6 (IntAct/BioGRID/HPRD) [PMID 16169070]; DSTYK (BioGRID) [PMID 33961781]; FBXO21 (BioGRID) [PMID 33961781]; FKBP14 (BioGRID) [PMID 33961781]; FZD2 (BioGRID) [PMID 33961781]; GLB1L2 (BioGRID) [PMID 33961781]; HDAC6 (BioGRID) [PMID 35676659]; LMF2 (BioGRID) [PMID 33961781]; MTOR (BioGRID) [PMID 33961781]; NDN (IntAct/BioGRID/HPRD) [PMID 16169070]; NIN (BioGRID) [PMID 33961781]; NUS1 (BioGRID) [PMID 33961781]; PIGH (BioGRID) [PMID 33961781]; RHBDD1 (BioGRID) [PMID 33961781]; SELENOT (BioGRID) [PMID 33961781]; SEMA4F (BioGRID) [PMID 33961781]; SQOR (BioGRID) [PMID 33961781]; SUMF1 (BioGRID) [PMID 33961781]; TMEM214 (BioGRID) [PMID 33961781]; TMEM259 (IntAct/HPRD) [PMID 16169070]; TMEM39B (BioGRID) [PMID 33961781]; TNK2 (IntAct/HPRD) [PMID 16169070]; VAC14 (BioGRID) [PMID 33961781].
ARSL interacts with ZDHHC13 (BioGRID) [PMID 33961781]; ZDHHC17 (BioGRID) [PMID 33961781].